Organism: Rattus norvegicus
Source: miEAA, GO Annotations indirect mature

microRNAs (6):
rno-miR-181a-5p, rno-miR-542-3p, rno-miR-19b-3p, rno-miR-124-3p, rno-miR-140-3p, rno-miR-29b-3p

microRNA set: receptor internalization (GO:0031623)
